Gene set: linoleic acid metabolic process
Species: Homo sapiens
Database: Harmonizome dataset GO Biological Process Annotations
Description: The chemical reactions and pathways involving linoleic acid, an unsaturated omega-6 fatty acid that has the molecular formula C18H32O2. (Gene Ontology, GO_0043651)
Link: http://amigo.geneontology.org/amigo/term/GO:0043651
Set type: biological process
Association: gene-biological process associations from curated gene annotations
Measurement: association by literature curation

Genes (12):
FADS1 ELOVL2 ALOX15B ALOX12B CYP2J2 ALOX12 FADS2 ELOVL5 PNPLA8 ALOXE3 ACSL1 ABCD1
